Organism: Homo sapiens
Source: miEAA, miRWalk GO mature

microRNAs (38):
hsa-miR-145-5p hsa-miR-30a-5p hsa-miR-18a-5p hsa-miR-103a-3p hsa-miR-34a-5p hsa-miR-26b-5p hsa-miR-340-5p hsa-miR-30c-5p hsa-miR-484 hsa-miR-615-3p hsa-miR-10a-5p hsa-miR-92a-3p hsa-miR-138-5p hsa-miR-17-3p hsa-miR-504-5p hsa-miR-605-5p hsa-miR-196a-5p hsa-miR-3929 hsa-miR-335-5p hsa-let-7b-5p hsa-miR-3605-3p hsa-miR-122-5p hsa-miR-375-3p hsa-miR-143-3p hsa-let-7f-5p
hsa-miR-19b-3p hsa-miR-16-5p hsa-miR-186-5p hsa-miR-32-5p hsa-let-7e-5p hsa-miR-25-3p hsa-miR-17-5p hsa-miR-7-5p hsa-miR-340-3p hsa-miR-18b-5p hsa-miR-124-3p hsa-miR-1301-3p hsa-miR-9-5p

microRNA set: GO0097110 scaffold protein binding
